Organism: Mus musculus
Source: CellMarker 2.0
Tissue: Intestine
Condition: Colorectal Cancer

Marker genes (8):
- Avil (advillin): experiment (PMID 31182574)
- Dclk1 (doublecortin-like kinase 1): experiment (PMID 31182574)
- Gng13 (guanine nucleotide binding protein (G protein), gamma 13): experiment (PMID 31182574)
- Il17rb (interleukin 17 receptor B): experiment (PMID 31182574)
- Plcg2 (phospholipase C, gamma 2): experiment (PMID 31182574)
- Pou2f3 (POU domain, class 2, transcription factor 3): experiment (PMID 31182574)
- Sh2d6 (SH2 domain containing 6): experiment (PMID 31182574)
- Trpm5 (transient receptor potential cation channel, subfamily M, member 5): experiment (PMID 31182574)

Cell type: Brush cell (Tuft cell), Intestine, Colorectal Cancer
Cell Ontology: CL:0002204
Papers: Lineage tracing and targeting of IL17RB + tuft cell-like human colorectal cancer stem cells. Proceedings of the National Academy of Sciences of the United States of America 2019 (PMID 31182574)
